Organism: Xenopus tropicalis
Source: Alliance of Genome Resources disease annotations
Evidence codes: IEA electronic annotation

Associated genes (25):
- ace (angiotensin I converting enzyme): marker via orthology, IEA based on ACE (Hsa)
- agt (angiotensinogen): marker via orthology, IEA based on AGT (Hsa)
- agtr1 (angiotensin II receptor type 1): marker via orthology, IEA based on AGTR1 (Hsa)
- akt1 (AKT serine/threonine kinase 1): marker via orthology, IEA based on AKT1 (Hsa)
- apcs.2 (amyloid P component, serum, gene 2): marker via orthology, IEA based on CRP (Hsa)
- apcs.3 (amyloid P component, serum gene 1): marker via orthology, IEA based on CRP (Hsa)
- apoa4 (apolipoprotein A4): marker via orthology, IEA based on APOA4 (Hsa)
- bdnf (brain-derived neurotrophic factor): marker via orthology, IEA based on BDNF (Hsa)
- crp.1 (C-reactive protein, pentraxin-related, gene 1): marker via orthology, IEA based on CRP (Hsa)
- crp.2 (C-reactive protein, pentraxin-related, gene 2): marker via orthology, IEA based on CRP (Hsa)
- edn1 (endothelin 1): marker via orthology, IEA based on EDN1 (Hsa)
- f7 (coagulation factor 7 (serum prothrombin conversion accelerator)): marker via orthology, IEA based on F7 (Hsa)
- hmgcr (3-hydroxy-3-methylglutaryl-CoA reductase): implicated via orthology, IEA based on HMGCR (Hsa)
- itga2 (integrin subunit alpha 2): implicated via orthology, IEA based on ITGA2 (Hsa)
- itgad (integrin subunit alpha D): marker via orthology, IEA based on ITGAM (Hsa)
- itih4 (inter-alpha-trypsin inhibitor heavy chain family member 4): implicated via orthology, IEA based on ITIH4 (Hsa)
- LOC101735096 (integrin alpha-D): marker via orthology, IEA based on ITGAM (Hsa)
- LOC116407803 (integrin alpha-M-like): marker via orthology, IEA based on ITGAM (Hsa)
- mmp1 (matrix metallopeptidase 1): implicated via orthology, IEA based on MMP1 (Hsa)
- pten (phosphatase and tensin homolog): marker via orthology, IEA based on PTEN (Hsa)
- sell (selectin L): marker via orthology, IEA based on SELP (Hsa)
- selp (selectin P): marker via orthology, IEA based on SELP (Hsa)
- serpinc1 (serpin peptidase inhibitor, clade C (antithrombin), member 1): implicated via orthology, IEA based on SERPINC1 (Hsa)
- sod3 (superoxide dismutase 3): marker via orthology, IEA based on SOD3 (Hsa)
- XB5909790 (MGC80314 protein): marker via orthology, IEA based on TXN (Hsa)

Further genes annotated to more specific terms (2):
- LOC100494743 (intercellular adhesion molecule 5)
- LOC100494903 (intercellular adhesion molecule 5)

Disease: intermediate coronary syndrome
Precordial pain at rest, which may precede a MYOCARDIAL INFARCTION.
Identifier: DOID:8805
Synonyms: angina at rest; anginal chest pain at rest; impending infarction; Myocardial Preinfarction Syndrome; myocardial preinfarction syndromes; Preinfarction Angina
Parent terms: is a coronary artery disease; is a Angina Pectoris
Child terms with annotated genes: Prinzmetal angina (2)
